FOXM1 (forkhead box M1)
Homo sapiens, ChEA3 tissue library, prostate

Content: genes co-expressed with the factor in samples of this tissue

Co-expressed genes (300):
PLK1, HASPIN, NCAPD2, LMNB1, CDCA3, MYBL2, TIMELESS, NUSAP1, KIFC1, NCAPG2, FEN1, KPNA2, SSRP1, CDC45, SPAG5, MCM10, FANCI, TROAP, TCF19, HJURP, SACK1D, RACGAP1, KIF20A, BUB1B, TACC3,
MTHFD1, TYMS, CCNB2, TICRR, ESPL1, KIF18B, TUBG1, CDCA2, CDCA5, GTSE1, SKA3, E2F1, PRC1, DHFR, ARHGAP11A, FANCG, CENPO, UBR7, MCM7, GINS1, TPX2, DDIAS, ARHGAP19, KNSTRN, WRAP53,
MCM2, CCNB1, KIF4A, DSCC1, PBK, BIRC5, CDC20, SHCBP1, INCENP, ERCC6L, CDC6, E2F8, TK1, MELK, POLE3, AURKB, CENPA, CCNA2, TEDC2, DLAT, RFC3, ALYREF, PRIM1, PIMREG, CDCA8,
RPA1, RFC4, TUBB, DEPDC1B, CENPH, MCM4, ASF1B, CEP55, DBF4, DUSP9, ZNF367, KIF2C, CDK1, PTGES3, SEPHS1, RP11-564D11.3, NCAPG, RNASEH2A, RMI1, AURKA, EIF3B, VARS1, ELAVL1, HNRNPF, MTFR2,
SIGMAR1, SCML2, SHMT1, ECT2, CDK2, PRPS1, HMMR, PTTG1, OIP5, CHAF1A, NUP205, NEK2, TAF5, GAL, SFXN1, MCM6, RNF26, NOLC1, TMEM106C, CCT6A, PLK4, FBXO45, DTL, TTK, TFRC,
CHEK1, SMC1A, KIF24, RRM1, CENPM, DNAAF5, C9orf40, SPDL1, PGAM5, RFC2, CACYBP, DIAPH3, COX10, NETO2, FIGNL1, GOT1, POLQ, RDM1, CDC25C, KIF11, B3GLCT, RCC1L, NUF2, UBE2C, HNRNPM,
TSR1, CDC25A, HAUS6, EIF4G1, XRCC6, SMC4, CKAP5, UBE2T, C1QBP, MAD2L1, MRPL37, NDC1, LRR1, ALDH1B1, GMPS, MRPL4, NOP2, PFAS, RFC5, KPNB1, DNMT1, NDC80, ZW10, DDX21, ENTR1,
ZNF887P, CS, RHNO1, TOPBP1, CCNF, HNRNPL, RP11-424C20.2, E2F7, POLD2, CBX3, CCDC86, MDC1, CENPU, WDHD1, CLUH, PDXP, NUP62, NUP210, MGME1, RAD51AP1, WNT10B, EIF4H, RANGAP1, TMEM97, RRM2,
CCT3, CDC7, DNMT3B, DDX39A, UBE2S, ATP5MF-PTCD1, SUV39H1, REEP4, USP2, MCM5, EIF4A1, SRM, STIP1, RUVBL1, RMI2, MIEF1, SAPCD2, ERAL1, APEX2, SENP3, SLC25A15, TRIP13, PPIF, IMPDH1, EXO1,
XPO7, RUMY3, ABCF2, CKAP2, JPT1, SF3B3, PAICS, STIL, H2AX, PSMD2, ACTL6A, PTBP1, ZWILCH, NCAPH, MCMBP, PCNA, FAM86JP, PARPBP, SLC7A1, PDSS1, SHMT2, CCNE2, SGTA, RAD54B, GLE1,
PRMT5, CSTF2, QSOX2, SAC3D1, TUBA1B, BCL2L12, TIPIN, HIRA, DHX33, MTA2, HMGB1, BRCA1, HSPD1, MDH2, FANCD2, WDR5, NOL11, YWHAG, C4orf46, CENPF, NT5C3B, DEPDC1, PPIA, PKMYT1, HSP90AB1,
HMBS, TMPO, XPOT, BRCA2, CCT5, MCM3, H2AZ1, DCK, EZH2, TUBB8B, DDX12P, DHX9, MRM2, HDGF, PRELID1, PDAP1, SLC39A14, GPI, GSR, TNPO3, SLC25A5, PA2G4, WDR76, BUB1, RANBP1
